Gene set: Brain Hypoxia
Species: Homo sapiens
Database: Harmonizome dataset DisGeNET Gene-Phenotype Associations
Link: https://www.disgenet.org/browser/0/1/0/C1527348
Set type: phenotype
Association: gene-phenotype associations curated from genetic association studies
Measurement: genetic association by data aggregation from genome-wide association and other genetic association studies

Genes (12):
- ADAM15 (ADAM metallopeptidase domain 15)
- ADAM17 (ADAM metallopeptidase domain 17)
- EP300 (EP300 lysine acetyltransferase)
- EPOR (erythropoietin receptor)
- GJB6 (gap junction protein beta 6)
- GJD2 (gap junction protein delta 2)
- IREB2 (iron responsive element binding protein 2)
- ITPR1 (inositol 1,4,5-trisphosphate receptor type 1)
- ITPR2 (inositol 1,4,5-trisphosphate receptor type 2)
- NOS3 (nitric oxide synthase 3)
- PAM (peptidylglycine alpha-amidating monooxygenase)
- SLC2A1 (solute carrier family 2 member 1)
